Organism: Homo sapiens
Source: DrugCentral

Targets (6):
- EGFR (epidermal growth factor receptor): inhibitor; pIC50 7.174; kinase
- ALK (ALK receptor tyrosine kinase): inhibitor; mechanism of action; pIC50 9.222; kinase
- IGF1R (insulin like growth factor 1 receptor): inhibitor; pIC50 7.137; kinase
- ROS1 (ROS proto-oncogene 1, receptor tyrosine kinase): inhibitor; pIC50 8.721; kinase
- INSR (insulin receptor): inhibitor; pIC50 6.796; kinase
- FLT3 (fms related receptor tyrosine kinase 3): inhibitor; pIC50 8.678; kinase

Compound: brigatinib
